Organism: Homo sapiens
Source: Harmonizome dataset DISEASES Text-mining Gene-Disease Association Evidence Scores
Set type: disease
Association: gene-disease associations from automated text-mining of biomedical literature
Measurement: association by text-mining

Genes (64):
ARHGEF1, HACL2, SKOR1, COL1A2, MMP1, TNC, DCN, IAPP, IL2RA, FN1, TGFB1, CD34, ERV3-1, CTSK, COIL, DLAT, IL17C, HLA-A, SNRNP70, H2AC20, H2AC19, H2AC18, HSPG2, IKBKG, CD68,
TDO2, CLEC4C, HARS1, PSIP1, WNT2, MATK, LPP, IDO1, PHGDH, DYNLT1, TOP1, IFNG, TNFRSF1B, CD4, SMAD3, MMP14, MMP13, APP, CLEC2A, LCK, CABIN1, OGDH, ABCC6, CXCL8, FLI1,
TOP3A, WNT3A, ACP3, GAPDH, B3GAT1, HSPA8, SELE, CFB, MMP3, CP, CD79A, TGFB3, SMAD7, GLB1

Gene list: localized scleroderma
